WHSC1
Homo sapiens, miEAA, NPInter mature

microRNAs (61):
- hsa-miR-103a-2-5p
- hsa-miR-106a-3p
- hsa-miR-106b-3p
- hsa-miR-107
- hsa-miR-1184
- hsa-miR-1207-3p
- hsa-miR-138-1-3p
- hsa-miR-143-3p
- hsa-miR-15a-3p
- hsa-miR-15b-3p
- hsa-miR-16-1-3p
- hsa-miR-17-3p
- hsa-miR-193b-3p
- hsa-miR-195-3p
- hsa-miR-20a-3p
- hsa-miR-20b-3p
- hsa-miR-2114-3p
- hsa-miR-2278
- hsa-miR-29b-1-5p
- hsa-miR-302a-3p
- hsa-miR-302b-3p
- hsa-miR-302c-3p
- hsa-miR-302d-3p
- hsa-miR-302e
- hsa-miR-3065-3p
- hsa-miR-3174
- hsa-miR-324-3p
- hsa-miR-339-5p
- hsa-miR-34b-3p
- hsa-miR-372-3p
- hsa-miR-373-3p
- hsa-miR-424-3p
- hsa-miR-4252
- hsa-miR-4263
- hsa-miR-4278
- hsa-miR-449c-3p
- hsa-miR-4770
- hsa-miR-493-3p
- hsa-miR-497-3p
- hsa-miR-503-5p
- hsa-miR-513b-5p
- hsa-miR-519a-3p
- hsa-miR-519b-3p
- hsa-miR-519c-3p
- hsa-miR-519d-3p
- hsa-miR-520a-3p
- hsa-miR-520b-3p
- hsa-miR-520c-3p
- hsa-miR-520d-3p
- hsa-miR-520e-3p
- hsa-miR-526b-3p
- hsa-miR-548c-3p
- hsa-miR-567
- hsa-miR-574-3p
- hsa-miR-607
- hsa-miR-6088
- hsa-miR-615-3p
- hsa-miR-646
- hsa-miR-670-3p
- hsa-miR-889-3p
- hsa-miR-93-3p
